# Cd8 Naive (id:102)

Organism: Homo sapiens
Source: Enrichr library HuBMAP ASCT plus B augmented w RNAseq Coexpression
Set type: marker genes of a cell type
Resource: https://hubmapconsortium.github.io/ccf-asct-reporter/

Genes (102):
AQP3, CCR7, CD2, CD247, CD28, CD3D, CD3E, CD3G, CD40LG, CD48, CD5, CD52, CD6, CD7, CD8B, CD96, CST7, CTLA4, CXCR3, DOK2, FASLG, FCMR, GBP5, GIMAP5, GIMAP7,
GNLY, GPR171, GPR174, GRAP2, GZMA, GZMB, GZMH, GZMK, GZMM, ICOS, IL18RAP, IL2RB, IL2RG, IL7R, ITK, JAML, KLRB1, LCK, LTB, NKG7, P2RY10, PRF1, PYHIN1, SH2D1A, SIRPG,
SIT1, SLAMF1, SLAMF6, TBX21, THEMIS, TIGIT, TNFSF8, TRAC, TRAT1, TRAV12-1, TRAV12-2, TRAV12-3, TRAV13-1, TRAV13-2, TRAV14DV4, TRAV17, TRAV19, TRAV2, TRAV21, TRAV26-1, TRAV29DV5, TRAV3, TRAV4, TRAV8-2, TRAV8-3,
TRAV8-4, TRAV8-6, TRAV9-2, TRBC1, TRBC2, TRBV18, TRBV19, TRBV2, TRBV20-1, TRBV27, TRBV29-1, TRBV3-1, TRBV4-1, TRBV5-1, TRBV5-4, TRBV6-1, TRBV6-2, TRBV6-5, TRBV7-2, TRBV7-8, TRBV7-9, TRBV9, TRDV1, TRGC2, TRGV10,
UBASH3A, ZAP70
